Organism: Homo sapiens
Source: Harmonizome dataset GeneSigDB Published Gene Signatures
Set type: PubMedID
Association: gene-PubMedID associations by PubMedID of publication reporting gene signature
Measurement: association by data aggregation

Genes (8):
CASP12, COL3A1, ELN, F2R, IL6ST, SERPINF1, TGFB1, TIMP2

Gene set: 19118092-TableS1
Study: PMID:19118092
Link: http://genesigdb.org/genesigdb/signaturedetail.jsp?signatureId=19118092-TableS1
